Organism: Homo sapiens
Source: Harmonizome dataset GO Biological Process Annotations 2015
Set type: biological process

Genes (38):
ANK2 ATP1A2 CACNA1A CACNA1B CACNA1C CACNA1D CACNA1E CACNA1F CACNA1G CACNA1H CACNA1I CACNA1S CATSPER1 CATSPER2 CATSPER3 CATSPER4 KCNH2 KCNJ2 NALCN SCN10A SCN11A SCN1A SCN1B SCN2A SCN2B
SCN3A SCN3B SCN4A SCN4B SCN5A SCN7A SCN8A SCN9A SLC8A1 TMEM266 TPCN1 TPCN2 YWHAH

Set: membrane depolarization during action potential
The process in which membrane potential changes in the depolarizing direction from the negative resting potential towards the positive membrane potential that will be the peak of the action potential. (Gene Ontology, GO_0086010)
Link: http://amigo.geneontology.org/amigo/term/GO:0086010
